Disease: Experimental Autoimmune Myasthenia Gravis
Species: Rattus norvegicus
Database: Rat Genome Database disease ontology annotations
Description: Any autoimmune animal disease model used in the study of MYASTHENIA GRAVIS. Injection with purified neuromuscular junction acetylcholine receptor (AChR) (see RECEPTORS, CHOLINERGIC) components results in a myasthenic syndrome that has acute and chronic phases. The motor endplate pathology, loss of acetylcholine receptors, presence of circulating anti-AChR antibodies, and electrophysiologic changes make this condition virtually identical to human myasthenia gravis. Passive transfer of AChR antibodies or lymphocytes from afflicted animals to normals induces passive transfer experimental autoimmune myasthenia gravis. (From Joynt, Clinical Neurology, 1997, Ch 54, p3)
Identifier: DOID:9008286
Synonyms: EAMG; Experimental Myasthenia; Experimental Myasthenia Gravis; Experimental Myasthenias; Passive Transfer Experimental Autoimmune Myasthenia Gravis
Parent terms: is a myasthenia gravis; is a Experimental Nervous System Autoimmune Disease
Evidence codes: IAGP association of genotype and phenotype; IDA direct assay; IEP expression pattern; IMP mutant phenotype; ISO sequence orthology

Genes annotated directly (17):
- Arpc5 (actin related protein 2/3 complex, subunit 5): treatment, IEP PMID:17997938
- C3 (complement C3): IEP PMID:147324; ISO PMID:17962462
- C6 (complement C6): susceptibility, IAGP PMID:17034580
- Cd40lg (CD40 ligand): treatment, IMP PMID:11359850
- Cfb (complement factor B): treatment, IMP PMID:25355917
- Chrna1 (cholinergic receptor nicotinic alpha 1 subunit): treatment, ISO PMID:10606626
- Ctsl (cathepsin L): IEP PMID:16365386
- Cxcl10 (C-X-C motif chemokine ligand 10): IEP PMID:15843529; IMP PMID:19232748
- Cxcl9 (C-X-C motif chemokine ligand 9): IEP PMID:15843529
- Cxcr3 (C-X-C motif chemokine receptor 3): IEP PMID:15843529; IMP PMID:19232748
- Il15 (interleukin 15): IEP PMID:11585642
- Il23r (interleukin 23 receptor): IEP PMID:21193288
- Il2ra (interleukin 2 receptor subunit alpha): IDA PMID:18250419
- Il4r (interleukin 4 receptor): IEP PMID:19395316
- Musk (muscle associated receptor tyrosine kinase): IDA PMID:17081697
- Myog (myogenin): IEP PMID:1312030
- Rapsn (receptor-associated protein of the synapse): IEP PMID:19344765
